GO term: C5-methylcytidine-containing RNA reader activity
Species: Gallus gallus
Database: Gene Ontology annotations
Description: A protein adaptor that recognizes and binds an RNA molecule modified by C5-methylcytidine.
Identifier: GO:0062153
Parent terms: is a protein-RNA adaptor activity
Aspect: molecular function
Evidence codes: IBA biological aspect of ancestor; IEA electronic annotation; ISS sequence or structural similarity

Genes annotated directly (3):
- C1QBP (complement C1q binding protein): enables, IBA; IEA
- YBX1 (Y-box binding protein 1): enables, IEA; ISS
- YTHDF2 (YTH domain family, member 2): enables, IEA
